Structure: ABaraapaaa
Species: Caenorhabditis elegans
Database: Alliance of Genome Resources curated wild-type expression
Description: embryonic cell
Identifier: WBbt:0006445
Parent terms: is a embryonic cell

Genes expressed here (2):
- egl-18 (Putative transcription factor egl-18): (Nematoda Life Stage, in situ reporter) PMID:11532911
- elt-6 (Transcription factor elt-6): (Nematoda Life Stage, in situ reporter) PMID:11532911
